TNFSF4
Homo sapiens, miEAA, miRTarBase mature

microRNAs (9):
- hsa-miR-6869-5p
- hsa-miR-4682
- hsa-miR-8485
- hsa-miR-3941
- hsa-miR-603
- hsa-miR-4303
- hsa-miR-3182
- hsa-miR-362-3p
- hsa-miR-329-3p
